RNA polymerase II CTD heptapeptide repeat S7 phosphatase activity
Rattus norvegicus, Gene Ontology annotations

Catalysis of the reaction: RNA polymerase II large subunit CTD heptapeptide repeat--phospho-L-serine (consensus YSPTSPS)(position 7) + H2O = RNA polymerase II large subunit + phosphate.

Identifier: GO:0180008
Synonyms: RNA polymerase II C-terminal domain S7 phosphatase activity
Parent terms: is a RNA polymerase II CTD heptapeptide repeat phosphatase activity
Aspect: molecular function
Evidence codes: ISO sequence orthology; ISS sequence or structural similarity

Genes annotated directly (1):
- Ppp2ca (protein phosphatase 2 catalytic subunit alpha): enables, ISS; ISO
